Organism: Homo sapiens
Source: miEAA, miRPathDB GO Biological process mature

microRNAs (2):
hsa-miR-638, hsa-miR-196b-5p

microRNA set: regulation of translation in response to stress
